# long-chain fatty acyl-CoA hydrolase activity

Organism: Saccharomyces cerevisiae S288C
Source: Gene Ontology annotations
Aspect: molecular function
Evidence codes: IDA direct assay; IEA electronic annotation

Catalysis of the reaction: a long-chain fatty acyl-CoA + H2O = a long-chain fatty acid + CoA + H+. A long-chain fatty acid has an aliphatic tail containing 13 to 22 carbons.

Genes annotated directly (1):
- TES1 (palmitoyl-CoA hydrolase): enables, IDA PMID:10092594; IEA

Identifier: GO:0052816
Parent terms: is a fatty acyl-CoA hydrolase activity
